Organism: Homo sapiens
Source: Enrichr library Jensen COMPARTMENTS
Set type: proteins located in a subcellular compartment
Resource: http://compartments.jensenlab.org/

Genes (26):
COL7A1, LOXL1, NID1, KERA, ITGA2, LOXL2, COL18A1, LUM, GBA1, CD55, ANTXR1, HSPG2, DCN, AGL, HIF1A, GP6, BGN, FMOD, LOX, CTNNBL1, VEGFB, ELN, COL1A1, NFIB, NFIA,
CCN2

Gene set: Anchoring collagen complex
